# hsa-miR-1249

Organism: Homo sapiens
Source: Enrichr library TargetScan microRNA 2017
Set type: predicted targets of a microRNA
Resource: http://www.targetscan.org/

Genes (512):
KLHL18 SYNGR1 APOL4 SLC32A1 RTF1 MOB1B IMPG1 EPHB4 YARS2 PTCH1 SGK2 LUZP1 SPSB1 CDV3 FJX1 RAB22A MTMR3 MXD4 WNT3A CYS1 GUSB ATAD2B PREX1 TRARG1 IFNLR1
NGFR CHP2 TMEM43 MCAT MPRIP ANKRD50 AMER3 RNGTT IL18R1 KAZN NHLH2 LPP LY6H HEMK1 SLC25A12 NSD2 ODAD1 NACC2 LRCH1 EPG5 NCS1 VEGFA RAPGEF3 RNF149 ATP11A
FEV CCNP SSBP4 PHLDA1 TMEM44 RIPK1 FAM53A G6PC1 TRMT61A SPOCK2 SLC25A41 ZBTB22 NUDT16 NMUR1 ATG9A KDM4B FGFR1 NKX2-8 TMEM25 FBXO17 PABPC1L2A ASIC1 FZD7 ANK1 KIF1A
ABCA9 GPSM1 LAMTOR4 ZMYND8 B3GNT7 SYP PHC2 STK35 FLT1 HOXC13 TENM4 CD93 COMT ACOT13 IL1RAP DHODH FZD4 TMEM151B SSH2 MARCHF2 PPP1R9B FUT5 PHF21B PTPRN2 FOXK1
MTSS2 CNTLN TSPAN15 SEMA3A RER1 SDK1 CENPB ZBTB32 TRIM15 SOX4 NMT2 FAM53B PPP6R2 IBA57 PWWP2B HNRNPK POLE3 GSTM3 BRSK2 GMEB2 SGSM2 SEMA4D SP8 POU3F2 RPRM
RGN L3MBTL4 ATP9A TPM1 BAIAP2L1 ZNF784 CDK15 NPY1R RPS23 MYO1E POM121C ING5 AATF GRAP NUDT16L1 KIF3B TMEM167A FOXD2 S100A1 KLHL26 KCNJ3 ATXN1L PEMT RPL27A LCNL1
DDHD1 ALDH1A3 ATG4C VWA1 NRXN2 STK10 NHEJ1 ATRN BAIAP2 NRARP TMEM179 FDPS POLR2J2 NLGN2 ANKRD33B ZSCAN5A TRIOBP RGS3 ANAPC2 TFEC BTBD9 NCK2 ZNF862 TATDN2 MED12L
TMEM82 ANKLE2 PLXNA3 TMEM105 AMOTL1 PARM1 PRLR FANCA KLF3 CASP10 TMEM184A RAB11FIP4 SERTAD4 LYRM4 SYS1 ING3 AQP10 CERS1 NYAP1 BAHCC1 TSSK6 GID8 KPNA6 TSPAN11 TFAP2B
RAB1B PRR15L SIRT5 ELFN2 PGM3 PLAAT5 MARK4 FZR1 PITPNM3 PHF13 AKAP8 YIF1B ZBTB7A RALGAPA2 SEPHS1 ULK1 PAQR4 NFAM1 IGSF3 ITLN2 ICAM5 TANGO2 SERBP1 ANKRD52 PCGF3
TOP1 PRRG2 CASZ1 ATG4B ASCL4 HOXB9 STAT3 NFYA PGGHG RGS6 FRMD8 RNF187 SOX6 ACVR1B NTSR2 VMA21 GRK6 NT5DC3 P4HA2 ADGRG2 CACNG2 DCLK1 CDKN1C UBALD2 SLC9A2
MSR1 CUX1 SUV39H2 ADGRE5 LRTM2 SEPTIN8 TPPP SLC29A3 GRIK5 EPHA8 IGF2BP1 NEURL1B PSD SH3PXD2A HOXB3 TMEM132E-DT RHBDD1 HOXB8 CRTC3 POU2F2 CHRNA2 NOS1AP KCNJ13 TSPAN17 ZNF205
PCARE DNAJC5 TMC8 LARP4B TMEM42 SOX9 KLF13 MEX3A PHETA1 DKK3 NCEH1 PAN2 ADCYAP1 TP73 EDA CRIP2 SERPING1 CTDNEP1 SH3RF3 TTC7A TOR4A CHST11 MAFB ANXA11 C8orf82
UNC45A SLC2A3 SYT12 PI4KB ABHD15 PELI2 GNL1 MARCHF3 TRRAP N4BP1 SLCO1A2 ZNF503 UNC119B IL22RA2 PLEKHM3 CFAP44 GPD1L TMEM215 KATNAL1 C20orf203 NPL IGFBP3 SAE1 TLCD3A BRD9
IQSEC1 ARK2C COG5 PEAK3 USP20 AGPAT3 PRDM12 HEG1 NXPE3 HES5 VPS53 OR2C3 TNFRSF25 ATRNL1 PHTF2 SETBP1 TCFL5 HIPK2 JAKMIP3 TMEM240 CCDC141 SMPD3 MSC PABPC1L2B CCDC85C
LRRC14 DAB2IP ETV6 OSBPL7 SULF2 EPHB2 ADGRG1 PARD6G POLR3E CDK3 BEND4 NSMF STAC3 TNNI1 MNX1 OGFOD3 PTPN2 KCNQ2 CD44 D2HGDH LRRC3 FBRSL1 CACNA1C PITX1 EFNB3
CCS SAP130 DNM2 CYTH1 SARM1 ENPP6 SOCS3 FAM228A RAX CACNA2D2 PLEKHM2 ITIH5 THRA SIPA1L3 PLAU SNN MICAL3 ADORA1 CCDC88A KPNA1 SWT1 PLXNA4 PRDM16 YPEL1 FOXN4
IL1R1 MSI1 GPR107 SLC25A25 PPHLN1 GLT1D1 CCDC191 SEMA6D SLC39A13 DGAT1 MEF2D ADGRD1 SSTR1 RASA3 PACS2 CLDN22 DNAJB2 GOLGA8B CEND1 TBPL2 TDRKH NCMAP CYP26B1 MYO1D BATF
S100B ECE1 CABLES1 VWA5B1 INF2 SMAD3 TET3 GOLGA8A WIZ SHANK3 P2RX6 KIF13B CTIF AP2A2 PTOV1 MTNAP1 GYG2 TMPRSS3 HIC1 LRRC27 CORO2A IL11 VGLL4 LRRC66 GRB14
IPCEF1 MRPL52 TMEM150C SLC29A2 CBLN1 PEAK1 VPS37C PCYT1B RABL6 COL4A4 KDM4C ZDHHC3 C10orf95 ATXN1 SOX21 PGAM5 RRP1 ARHGEF15 VPS26B ICMT SHB FGFBP3 HES2 ADAM12 CNN2
SIRAL1 LETM1 MED22 LRATD1 ZNF562 CST6 BSG DNAJC18 KLRG1 SHISA7 ANKH DLX4 CELSR3 ZNF2 PDX1 CDC6 TRAF7 AHR TESMIN BSN ERAP2 HECTD3 AQP5 FAM107A LIPA
ASB7 PHLPP2 NKD1 SLC9A9 SPIB SPG7 ETV5 UNC13A RASSF5 LRPAP1 PRCD PARVA
